altered carbohydrate metabolic pathway
Rattus norvegicus, Rat Genome Database Pathway Ontology annotations

Those pathways of carbohydrate metabolism that deviate from what their normal course should be. Aberrant carbohydrate metabolic pathways, alone or in combination with other pathways, underlie various diseases.

Identifier: PW:0000305
Parent terms: is a carbohydrate metabolic pathway; is a altered metabolic pathway
Child terms with annotated genes: altered galactose metabolic pathway (2)
Evidence codes: IDA direct assay

Genes annotated directly (1):
- Hk2 (hexokinase 2): IDA PMID:7948023

Further genes annotated to more specific terms (2):
Akr1b1 G6pc1
